# NTNG1

Organism: Homo sapiens
Source: miEAA, miRTarBase mature

microRNAs (5):
hsa-miR-129-5p hsa-miR-2054 hsa-miR-26b-5p hsa-miR-3613-5p hsa-miR-6885-3p
